# protein kinase inhibitor activity

Organism: Xenopus tropicalis
Source: Gene Ontology annotations
Aspect: molecular function
Evidence codes: IBA biological aspect of ancestor; IEA electronic annotation

Binds to and stops, prevents or reduces the activity of a protein kinase.

Genes annotated directly (1):
- camk2n1 (calcium/calmodulin dependent protein kinase II inhibitor 1): enables, IEA

Genes annotated directly: enables, IBA (8):
cdkn1a, spry2, spry3, pak1ip1, sh3bp5l, spry1, prkrip1, spry4

Further genes annotated to more specific terms (25):
- deptor (DEP domain containing MTOR interacting protein)
- pkig (protein kinase (cAMP-dependent, catalytic) inhibitor gamma)
- cdkn2b (cyclin-dependent kinase inhibitor 2B)
- prkar1b (protein kinase, cAMP-dependent, regulatory subunit type I beta)
- cdkn1b (cyclin-dependent kinase inhibitor 1B (p27, Kip1))
- prex1 (phosphatidylinositol-3,4,5-trisphosphate-dependent Rac exchange factor 1)
- inka2 (inka box actin regulator 2)
- pkia (protein kinase (cAMP-dependent, catalytic) inhibitor alpha)
- deptorl (DEP domain containing MTOR interacting protein like)
- cdkn2c (cyclin-dependent kinase inhibitor 2C)
- cdknx (cyclin-dependent kinase inhibitor xic1)
- prkar2a (protein kinase, cAMP-dependent, regulatory subunit type II alpha)
- camk2n2 (calcium/calmodulin-dependent protein kinase II inhibitor 2)
- ankrd42 (ankyrin repeat domain 42)
- inka1 (inka box actin regulator 1)
- prex2 (phosphatidylinositol-3,4,5-trisphosphate-dependent Rac exchange factor 2)
- ibtk (inhibitor of Bruton tyrosine kinase)
- prkar2b (protein kinase, cAMP-dependent, regulatory subunit type II beta)
- prkar1a (protein kinase cAMP-dependent type I regulatory subunit alpha)
- pkib (protein kinase (cAMP-dependent, catalytic) inhibitor beta)
- LOC100488442 (ankyrin repeat domain-containing protein 63)
- cdkn2d (cyclin-dependent kinase inhibitor 2D)
- asb8 (ankyrin repeat and SOCS box containing 8)
- LOC101733718 (cAMP-dependent protein kinase inhibitor beta)
- hexim1 (hexamethylene bis-acetamide inducible 1)

Identifier: GO:0004860
Parent terms: is a kinase inhibitor activity; is a protein kinase regulator activity
Child terms with annotated genes: protein serine/threonine kinase inhibitor activity (25); protein tyrosine kinase inhibitor activity (1)
